GO term: monosaccharide binding
Species: Mus musculus
Database: Gene Ontology annotations
Description: Binding to a monosaccharide. Monosaccharides are the simplest carbohydrates; they are polyhydroxy aldehydes H[CH(OH)]nC(=O)H or polyhydroxy ketones H[CHOH]nC(=O)[CHOH]mH with three or more carbon atoms. They form the constitutional repeating units of oligo- and polysaccharides.
Identifier: GO:0048029
Parent terms: is a carbohydrate binding; is a small molecule binding
Child terms with annotated genes: galactose binding (5); D-glucose binding (14); D-mannose binding (30); L-ascorbic acid binding (17); xylose binding (1); fucose binding (7); fructose binding (7)
Aspect: molecular function
Evidence codes: IBA biological aspect of ancestor; IDA direct assay; IEA electronic annotation; ISO sequence orthology; ISS sequence or structural similarity

Genes annotated directly (8):
- Alpk1 (alpha-kinase 1): enables, ISS; IBA; ISO
- Cd33 (CD33 molecule): enables, IEA
- Fbp1 (fructose bisphosphatase 1): enables, ISS; ISO; IEA
- Fuom (fucose mutarotase): enables, IEA
- Gpi1 (glucose-6-phosphate isomerase 1): enables, IBA; ISO; IEA
- Siglece (sialic acid binding Ig-like lectin E): enables, IDA PMID:15048729; IEA
- Siglecf (sialic acid binding Ig-like lectin F): enables, IDA PMID:15048729; IEA
- Siglech (sialic acid binding Ig-like lectin H): enables, IEA

Genes annotated directly: enables, ISO; IEA (4):
Pfkl Rpe Rpia Taldo1

Genes annotated directly: enables, ISO (6):
Lgals3 Gnpnat1 Tkt Pgls Pklr Sftpd

Further genes annotated to more specific terms (71):
Hkdc1, Egln2, Acr, Clec4f, Cd209b, Gys1, Lman2, Clec4a4, P3h2, Ogfod3, Cd209a, Asgr2, Colec10, Galk1, Pygl, Lman1, Eng, Cd209c, Plod3, Mbl2, G6pdx, Lman2l, Pfkm, Cd209e, Aldoa,
Asgr1, Hk3, P3h1, Mrc1, Colec11, Igf2r, Clec4a1, Selp, Khk, Gys2, Cd209f, Clec10a, Egln3, P4ha1, Slc2a5, Plod1, Gyg1, P4ha2, Gck, Cln5, Aldob, Lgals1, Ogfod1, Slc2a3, Hk1,
Ogfod2, Phyh, Cd209d, Clec4a3, Egln1, Manba, P3h3, Clec4d, Clec4n, P4ha3, Plod2, Man2b1, Hk2, Lman1l, Ugp2, P4htm, Slc2a8, G6pd2, Clec4g, Mbl1, Clec4a2
